Structure: anterior medial thalamic nucleus
Species: Mus musculus
Database: Alliance of Genome Resources curated wild-type expression
Identifier: EMAPA:38073
Parent terms: is a thalamic nucleus
Aspect: anatomical structure

Genes expressed here (4):
- Lhx2 (LIM homeobox protein 2): (TS27, RNA in situ) PMID:11306624
- Lsamp (limbic system-associated membrane protein): (TS28, RNA in situ) PMID:24633737
- Spock3 (sparc/osteonectin, cwcv and kazal-like domains proteoglycan 3): (TS28, RNA in situ) PMID:25138526
- Cntn5 (contactin 5): (TS28, immunohistochemistry) PMID:28346043
